MPT_INCREASED_NERVOUS_SYSTEM_TUMOR_INCIDENCE
Mus musculus, MSigDB 2026.2.Mm, tumour phenotype ontology

greater than the expected number of tumors originating in the nervous system in a given population in a given time period

Exact source: MP:0010281

Members (46):
- Thrb (thyroid hormone receptor beta)
- Nsun2 (NOL1/NOP2/Sun domain family member 2)
- Men1 (multiple endocrine neoplasia 1)
- Msh2 (mutS homolog 2)
- Atp11a (ATPase, class VI, type 11A)
- Cdkn2c (cyclin dependent kinase inhibitor 2C)
- Lig4 (ligase IV, DNA, ATP-dependent)
- Smarcb1 (SWI/SNF related BAF chromatin remodeling complex subunit B1)
- Foxo3 (forkhead box O3)
- Capza2 (capping actin protein of muscle Z-line subunit alpha 2)
- Trp53 (transformation related protein 53)
- Nf1 (neurofibromin 1)
- Ehbp1l1 (EH domain binding protein 1-like 1)
- Cdkn1b (cyclin dependent kinase inhibitor 1B)
- Pomc (pro-opiomelanocortin-alpha)
- Drd2 (dopamine receptor D2)
- Cxcr6 (C-X-C motif chemokine receptor 6)
- Morc2a (microrchidia 2A)
- Ndrg2 (N-myc downstream regulated gene 2)
- Sptbn1 (spectrin beta, non-erythrocytic 1)
- Rint1 (RAD50 interactor 1)
- Actn4 (actinin alpha 4)
- Nf2 (neurofibromin 2)
- Htatip2 (HIV-1 Tat interactive protein 2)
- Ptch1 (patched 1)
- Trim37 (tripartite motif-containing 37)
- Helq (helicase, POLQ-like)
- Prdm2 (PR domain containing 2, with ZNF domain)
- Cdkn2a (cyclin dependent kinase inhibitor 2A)
- Col4a2 (collagen, type IV, alpha 2)
- Ret (ret proto-oncogene)
- Prl (prolactin)
- Gas2l2 (growth arrest-specific 2 like 2)
- Prkar1a (protein kinase, cAMP dependent regulatory, type I, alpha)
- Bub1 (BUB1, mitotic checkpoint serine/threonine kinase)
- Xpnpep1 (X-prolyl aminopeptidase (aminopeptidase P) 1, soluble)
- Brip1 (BRCA1 interacting protein C-terminal helicase 1)
- Ssr2 (signal sequence receptor, beta)
- Polb (polymerase (DNA directed), beta)
- Psph (phosphoserine phosphatase)
- Aip (aryl-hydrocarbon receptor-interacting protein)
- Prmt7 (protein arginine N-methyltransferase 7)
- Adamts3 (ADAM metallopeptidase with thrombospondin type 1 motif 3)
- Cul9 (cullin 9)
- Rb1 (RB transcriptional corepressor 1)
- Kifbp (kinesin family binding protein)
